Organism: Rattus norvegicus
Source: Gene Ontology annotations
Aspect: biological process
Evidence codes: ISO sequence orthology

Genes annotated directly (1):
- Cxcl13 (C-X-C motif chemokine ligand 13): involved in, ISO

GO term: endothelial cell chemotaxis to fibroblast growth factor
The directed movement of an endothelial cell in response to the presence of fibroblast growth factor (FGF).
Identifier: GO:0035768
Parent terms: is a cell chemotaxis to fibroblast growth factor; is a endothelial cell chemotaxis
